# positive regulation of inositol trisphosphate biosynthetic process

Organism: Macaca mulatta
Source: Gene Ontology annotations
Aspect: biological process
Evidence codes: IEA electronic annotation; ISS sequence or structural similarity

Any process that activates or increases the frequency, rate or extent of the chemical reactions and pathways resulting in the formation of inositol trisphosphate.

Genes annotated directly (3):
- GPER1 (G protein-coupled estrogen receptor 1): involved in, IEA; ISS
- LHCGR (luteinizing hormone/choriogonadotropin receptor): involved in, IEA
- P2RY6 (pyrimidinergic receptor P2Y6): involved in, IEA

Identifier: GO:0032962
Synonyms: positive regulation of inositol trisphosphate anabolism; positive regulation of inositol trisphosphate biosynthesis; positive regulation of inositol trisphosphate formation; positive regulation of inositol trisphosphate synthesis; positive regulation of IP3 biosynthesis; positive regulation of IP3 biosynthetic process
Parent terms: is a regulation of inositol trisphosphate biosynthetic process; is a positive regulation of inositol phosphate biosynthetic process
Regulates: positively regulates inositol trisphosphate biosynthetic process
